RELA
Homo sapiens, miEAA, NPInter mature

microRNAs (21):
hsa-miR-22-3p, hsa-miR-124-3p, hsa-miR-30e-3p, hsa-miR-214-3p, hsa-miR-1252-5p, hsa-miR-663a, hsa-miR-596, hsa-miR-675-3p, hsa-miR-1255a, hsa-miR-342-3p, hsa-miR-4286, hsa-miR-21-3p, hsa-miR-4261, hsa-miR-1255b-5p, hsa-miR-378a-3p, hsa-miR-1266-5p, hsa-miR-506-3p, hsa-miR-3194-5p, hsa-miR-1253, hsa-miR-324-3p, hsa-miR-762
